GO term: cAMP metabolic process
Species: Gallus gallus
Database: Gene Ontology annotations
Description: The chemical reactions and pathways involving the nucleotide cAMP (cyclic AMP, adenosine 3',5'-cyclophosphate).
Identifier: GO:0046058
Synonyms: 3',5' cAMP metabolic process; 3',5' cAMP metabolism; 3',5'-cAMP metabolic process; 3',5'-cAMP metabolism; adenosine 3',5'-cyclophosphate metabolic process; adenosine 3',5'-cyclophosphate metabolism
Parent terms: is a purine ribonucleotide metabolic process; is a cyclic purine nucleotide metabolic process
Child terms with annotated genes: cAMP biosynthetic process (8)
Aspect: biological process
Evidence codes: IEA electronic annotation

Genes annotated directly (1):
- EPHA2 (EPH receptor A2): involved in, IEA

Further genes annotated to more specific terms (8):
- ADCY6 (adenylate cyclase 6)
- ADCY2 (adenylate cyclase 2)
- ADCY1 (adenylate cyclase 1)
- ADCY5 (adenylate cyclase 5)
- ADCY7 (adenylate cyclase 7)
- ADCY3 (adenylate cyclase 3)
- ADCY8 (adenylate cyclase 8)
- ADCY9 (adenylate cyclase 9)
